multivesicular body
Sus scrofa, Gene Ontology annotations

A type of endosome in which regions of the limiting endosomal membrane invaginate to form internal vesicles; membrane proteins that enter the internal vesicles are sequestered from the cytoplasm.

Identifier: GO:0005771
Synonyms: multivesicular endosome; MVB; MVE
Parent terms: is a late endosome
Child terms with annotated genes: multivesicular body membrane (16); multivesicular body, internal vesicle (4)
Aspect: cellular component
Evidence codes: IBA biological aspect of ancestor; IEA electronic annotation; ISS sequence or structural similarity

Genes annotated directly (2):
- ZP2 (zona pellucida glycoprotein 2): located in, IEA; ISS
- TPT1 (tumor protein, translationally-controlled 1): located in, IEA; ISS

Genes annotated directly: is active in, IBA (11):
- CHMP1A (charged multivesicular body protein 1A)
- CHMP2A (charged multivesicular body protein 2A)
- CHMP2B (charged multivesicular body protein 2B)
- CHMP4A (charged multivesicular body protein 4A)
- CHMP4B (charged multivesicular body protein 4B)
- CHMP5 (charged multivesicular body protein 5)
- CHMP6 (charged multivesicular body protein 6)
- MBL1 (mannose binding lectin 1)
- MBL2 (mannose binding lectin 2)
- SFTPA1 (surfactant protein A1)
- SFTPD (surfactant protein D)

Genes annotated directly: located in, IEA (15):
APOE LAMP1 ECPAS CST7 CD79A BACE1 LRAT CD74 CD63 PRKAR1B ARAP1 CTSL PRKAR1A ATP13A2 RAB11A

Further genes annotated to more specific terms (9):
- NSG1 (neuronal vesicle trafficking associated 1)
- RAB27A (RAB27A, member RAS oncogene family)
- PMEL (premelanosome protein)
- LAPTM4B (lysosomal protein transmembrane 4 beta)
- RAB27B (RAB27B, member RAS oncogene family)
- HGS (hepatocyte growth factor-regulated tyrosine kinase substrate)
- ABCB6 (ATP binding cassette subfamily B member 6)
- LRRK2 (leucine rich repeat kinase 2)
- SORL1 (sortilin related receptor 1)
